Organism: Mus musculus
Source: miEAA, miRWalk GO mature

microRNAs (10):
- mmu-let-7d-5p
- mmu-miR-7b-5p
- mmu-miR-223-3p
- mmu-miR-136-5p
- mmu-miR-425-5p
- mmu-miR-9-5p
- mmu-miR-124-3p
- mmu-miR-181a-5p
- mmu-miR-324-3p
- mmu-miR-297a-5p

microRNA set: GO0014059 regulation of dopamine secretion
